Phenotype: abdominal segment 7
Species: Drosophila melanogaster
Database: FlyBase phenotype annotations (phenotypic class, or the anatomical structure affected)
Description: Seventh most anterior segment of the abdomen.
Identifier: FBbt:00000028
Parent terms: is a anterior abdominal segment
Child terms with annotated genes: embryonic abdominal segment 7 (36); larval abdominal segment 7 (79); adult abdominal segment 7 (20); abdominal 7 dorsal adult muscle precursor cell (1); abdominal 7 lateral adult muscle precursor cell (2); abdominal 7 ventral adult muscle precursor cell (1); abdominal 7 neuroblast NB3-5 (1); abdominal 7 neuroblast NB5-2 (1)

Genes whose perturbation gives this phenotype (29):
- abd-A (abdominal A): abd-A<M1> PMID:7918101; abd-A<S2> PMID:3929021; abd-A<M1> PMID:1911392; 4 more
- Abd-B (Abdominal B): Abd-B<iab8-rv75> PMID:3678820; Abd-B<iab8-rv75> (somatic clone) PMID:16453854; Abd-B<iab8-rv82> PMID:16453854; 48 more
- ash1 (absent, small, or homeotic discs 1): ash1<22> (pharate adult stage) PMID:29540501
- CTCF (CTCF): CTCF<EY15833> PMID:26715665; CTCF<GE24185> PMID:26715665
- CycA (Cyclin A): CycA<C8LR1> PMID:12756185
- D (Dichaete): D<10> PMID:8951082
- dpp (decapentaplegic): dpp<hr27> PMID:8852848; dpp<e90> PMID:8852848; dpp<hr4> PMID:8852848; 1 more
- Ets97D (Ets at 97D): Ets97D<tne-1> PMID:8247539; Ets97D<902> PMID:8247539
- fs(1)M3 (female sterile (1) M3): fs(1)M3<1901> PMID:2516795
- fs(1)N (female sterile (1) Nasrat): fs(1)N<12> PMID:2516795
- fs(2)mel3 (female sterile (2) maternal effect lethal 3): fs(2)mel3<2> (maternal effect); fs(2)mel3<3> (maternal effect)
- ftz (fushi tarazu): ftz<13> PMID:9875855
- gt (giant): gt<YA82> PMID:3082519
- hry::Kr: hry::Kr<ΔPED.twi> PMID:11331590
- Hsc70-4 (Heat shock protein 70 cognate 4): Hsc70-4<03550> (maternal effect) PMID:8978055
- kni (knirps): kni<8> PMID:2904128; kni<11> PMID:3082519; kni<2> PMID:3082519
- Kr (Kruppel): Kr<twi.PN> PMID:11331590
- mod(mdg4) (modifier of mdg4): mod(mdg4)<GS23019> PMID:26715665
- odd (odd skipped): odd<1>
- Ras85D (Ras oncogene at 85D): Ras85D<e2F> PMID:8978043; Ras85D<05703> PMID:8978043
- Rca1 (Regulator of cyclin A1): Rca1<03300> PMID:12756185
- run (runt): run<VP16.1-506.hs> PMID:9003784; run<28> PMID:3996753
- sax (saxophone): sax<1> (maternal effect) PMID:8044837; sax<2> (maternal effect) PMID:8044837
- tll (tailless): tll<1> PMID:3080349
- tor (torso): tor<1> PMID:2516795; tor<2> PMID:2516795
- trk (trunk): trk<R153> PMID:2516795; trk<3> PMID:2516795
- tsl (torso-like): tsl<1> PMID:2516795
- Ubx (Ultrabithorax): Ubx<C1> PMID:16453833; Ubx<bxd-100>; Ubx<MX12> PMID:7918101; 21 more
- upd1 (unpaired 1): upd1<C43> PMID:3084105; upd1<M5> PMID:28305337; upd1<M5> PMID:3084105; 1 more

Further genes annotated to more specific terms (110):
- ab (abrupt)
- Acsl (Acyl-CoA synthetase long-chain)
- alb (alberich)
- aos (argos)
- ap (apterous)
- Arl6IP1 (ADP-ribosylation factor-like 6 interacting protein 1)
- arm (armadillo)
- Asx (Additional sex combs)
- ato (atonal)
- bab1 (bric a brac 1)
- bab2 (bric a brac 2)
- bcd (bicoid)
- btd (buttonhead)
- caly (calypso)
- Cdk4 (Cyclin-dependent kinase 4)
- cnc (cap-n-collar)
- cpl (cupola)
- cri
- cype (cyclope)
- dome (domeless)
- Dr (Drop)
- drk (downstream of receptor kinase)
- drl (derailed)
- dsh (dishevelled)
- E(z) (Enhancer of zeste)
- Egfr (Epidermal growth factor receptor)
- egh (egghead)
- en (engrailed)
- esc (extra sexcombs)
- eve (even skipped)
- exd (extradenticle)
- Fas3 (Fasciclin 3)
- fs(2)mel2 (female sterile (2) maternal effect lethal 2)
- fs(2)mel4 (female sterile (2) maternal effect lethal 4)
- ftz-f1 (ftz transcription factor 1)
- gcm (glial cells missing)
- gpp (grappa)
- gsb (gooseberry)
- hb (hunchback)
- hh (hedgehog)
- hop (hopscotch)
- hry (hairy)
- hth (homothorax)
- htl (heartless)
- Ibf2 (Insulator binding factor 2)
- if (inflated)
- Ino80 (INO80 complex subunit)
- insc (inscuteable)
- kn (knot)
- LanA (Laminin A)
- lgh (longhaired)
- lola (longitudinals lacking)
- mir-1 (mir-1 stem loop)
- mud (mushroom body defect)
- mys (myospheroid)
- N (Notch)
- nanos (nanos)
- nkd (naked cuticle)
- Nrg (Neuroglian)
- numb (numb)
- oc (ocelliless)
- osk (oskar)
- Pc (Polycomb)
- pck (pickel)
- Pcl (Polycomblike)
- ph-d (polyhomeotic distal)
- pho (pleiohomeotic)
- pnt (pointed)
- pon (partner of numb)
- por (porcupine)
- Prosbeta6 (Proteasome beta6 subunit)
- psq (pipsqueak)
- ptc (patched)
- pum (pumilio)
- put (punt)
- Raf (Raf oncogene)
- rho (rhomboid)
- rib (ribbon)
- rl (rolled)
- Sce (Sex combs extra)
- Scm (Sex comb on midleg)
- scw (screw)
- Ser (Serrate)
- sgg (shaggy)
- slp2 (sloppy paired 2)
- smo (smoothened)
- Sos (Son of sevenless)
- spdo (sanpodo)
- spi (spitz)
- Stat92E (Signal-transducer and activator of transcription protein at 92E)
- stau (staufen)
- sub (subito)
- swa (swallow)
- sxc (super sex combs)
- Tig (Tiggrin)
- tin (tinman)
- tkv (thickveins)
- trx (trithorax)
- ttf (tintenfisch)
- tud (tudor)
- upd3 (unpaired 3)
- vah
- vas (vasa)
- vir (virilizer)
- vls (valois)
- vn (vein)
- vvl (ventral veins lacking)
- wg (wingless)
- X-162-11 (X-162-11)
- X-200-22 (X-200-22)
